smoothened signaling pathway involved in dorsal/ventral neural tube patterning
Danio rerio, ZFIN single-gene phenotypes, by affected structure or process

The series of molecular signals generated as a consequence of activation of the transmembrane protein Smoothened contributing to the dorsal/ventral pattern of the neural tube.

Identifier: GO:0060831
Synonyms: hedgehog signaling pathway involved in dorsal/ventral neural tube patterning; hh signaling pathway involved in dorsal/ventral neural tube patterning; smoothened signalling pathway involved in dorsal/ventral neural tube patterning
Parent terms: is a smoothened signaling pathway; part of dorsal/ventral neural tube patterning
Aspect: biological process

Genes whose perturbation gives this phenotype (1):
- rest (RE1-silencing transcription factor): (disrupted) WT + MO1-rest ZDB-PUB-100211-3
